# HYDROCODONE

Organism: Homo sapiens
Source: DGIdb

Targets (14):
- OPRD1 (opioid receptor delta 1): TEND, TdgClinicalTrial
- CYP2C9 (cytochrome P450 family 2 subfamily C member 9): PharmGKB
- SEPTIN3 (septin 3): PharmGKB
- CYP1A2 (cytochrome P450 family 1 subfamily A member 2): PharmGKB
- CYP3A5 (cytochrome P450 family 3 subfamily A member 5): PharmGKB
- OPRM1 (opioid receptor mu 1): agonist; GuideToPharmacology, PharmGKB, TEND, TdgClinicalTrial
- MACROD2 (mono-ADP ribosylhydrolase 2): PharmGKB
- OPRK1 (opioid receptor kappa 1): agonist; GuideToPharmacology, TEND
- CYP2C19 (cytochrome P450 family 2 subfamily C member 19): PharmGKB
- CYP3A4 (cytochrome P450 family 3 subfamily A member 4): PharmGKB
- COMT (catechol-O-methyltransferase): PharmGKB
- WBP2NL (WBP2 N-terminal like): PharmGKB
- OPN4 (opsin 4): TTD
- CYP2B6 (cytochrome P450 family 2 subfamily B member 6): PharmGKB
